Organism: Homo sapiens
Source: HGNC gene groups

Members (41):
CXCR1, CXCR2, IL10RA, IL10RB, IL11RA, IL12RB1, IL12RB2, IL13RA1, IL13RA2, IL15RA, IL17RA, IL17RB, IL17RC, IL17RD, IL17RE, IL18R1, IL18RAP, IL1R1, IL1R2, IL1RAP, IL1RAPL1, IL1RAPL2, IL20RA, IL20RB, IL21R,
IL22RA1, IL22RA2, IL27RA, IL2RA, IL2RB, IL2RG, IL31RA, IL33R, IL36R, IL3RA, IL4R, IL5RA, IL6R, IL6ST, IL7R, IL9R

Gene group: Interleukin receptors
An interleukin receptor is a cytokine receptor for interleukins.
Identifier: HGNC group 602
